Organism: Homo sapiens
Source: miEAA, miRPathDB GO Biological process mature

microRNAs (2):
hsa-miR-586, hsa-miR-133a-3p

microRNA set: negative regulation of tumor necrosis factor superfamily cytokine production
